Organism: Escherichia coli K-12
Source: Gene Ontology annotations
Aspect: molecular function
Evidence codes: IEA electronic annotation; ISS sequence or structural similarity

Genes annotated directly (1):
- ftp: enables, IEA; ISS

GO term: flavin transferase activity
Catalysis of the reaction: L-threonyl-[protein] + FAD = FMN-L-threonyl-[protein] + AMP + H+.
Identifier: GO:7770036
Synonyms: FAD:protein FMN transferase activity
Parent terms: is a phosphotransferase activity, alcohol group as acceptor
